Gene set: FOXM1_ENCODE
Species: Homo sapiens
Database: Enrichr library ENCODE and ChEA Consensus TFs from ChIP-X
Set type: target genes near binding peaks of a transcription factor in ChIP experiments

Genes (95):
APOLD1, ARL6IP1, ASPM, ASXL1, ATF7IP, BORA, BRD8, CALM2, CCNA2, CCNB1, CCNB2, CCNF, CDC20, CDC25B, CDCA2, CDK1, CDKN2C, CDKN2D, CDKN3, CENPA, CENPF, CEP55, CKAP2, CKAP2L, CKAP5,
DYRK1A, FAM110A, FZR1, GLRX5, GPSM2, GTSE1, GTSE1-DT, H2AC17, H2AC4, H2AC6, H2AX, H2BC17, H2BC4, H3C2, HJURP, HMGB2, HP1BP3, HSP90B1, INCENP, KCTD9, KIF11, KIF14, KIF18B, KIF20A, KIF20B,
KIF23, KNSTRN, KPNA2, LBR, LMNB1, MDC1, MIR3610, MIR3652, MKI67, MXD3, MZT1, NCAPH, NEK2, NUCKS1, NUF2, NUP37, PARPBP, PHF19, PIF1, PLK1, PPM1B, PRC1, PRR11, PTTG1, RACGAP1,
RAD21, RAD21-AS1, RCCD1, RGS5, RHEB, RNF26, SACK1D, SCARNA13, SEPHS1, SKA2, SNHG10, TPX2, TRIM59, TROAP, TTC41P, TUBB4B, UBALD2, UBE2C, UBE2S, UBE2T
